Organism: Mus musculus
Source: Enrichr library MGI Mammalian Phenotype Level 4 2024
Set type: genes associated with a phenotype
Resource: http://www.informatics.jax.org/

Genes (11):
- Cdh26 (cadherin-like 26)
- Chrm2 (cholinergic receptor, muscarinic 2, cardiac)
- Chrm3 (cholinergic receptor, muscarinic 3, cardiac)
- Gpsm1 (G-protein signalling modulator 1 (AGS3-like, C. elegans))
- Myh11 (myosin, heavy polypeptide 11, smooth muscle)
- Nmral1 (NmrA-like family domain containing 1)
- Parp12 (poly (ADP-ribose) polymerase family, member 12)
- Pfn4 (profilin family, member 4)
- Taar6 (trace amine-associated receptor 6)
- Thpo (thrombopoietin)
- Trappc2 (trafficking protein particle complex 2)

Set: Decreased Bronchoconstrictive Response MP:0012125
